ZOTEPINE
Homo sapiens, Harmonizome dataset DGIdb Drug Targets 2026

Link: https://dgidb.org/results?searchType=drug&searchTerms=ZOTEPINE
Set type: drug
Association: protein-drug associations by data aggregation and curation
Measurement: association by data aggregation

Genes (15):
- HTR1E (5-hydroxytryptamine receptor 1E)
- HTR6 (5-hydroxytryptamine receptor 6)
- HTR7 (5-hydroxytryptamine receptor 7)
- DRD4 (dopamine receptor D4)
- ADRA2B (adrenoceptor alpha 2B)
- HTR1D (5-hydroxytryptamine receptor 1D)
- HTR1B (5-hydroxytryptamine receptor 1B)
- HTR2A (5-hydroxytryptamine receptor 2A)
- DRD3 (dopamine receptor D3)
- SLC6A4 (solute carrier family 6 member 4)
- SLC6A2 (solute carrier family 6 member 2)
- HTR2C (5-hydroxytryptamine receptor 2C)
- HTR1A (5-hydroxytryptamine receptor 1A)
- HRH1 (histamine receptor H1)
- DRD2 (dopamine receptor D2)
